Compound: risperidone
Species: Homo sapiens
Database: DSigDB
Evidence: approved drug, ChEMBL activity

Targets (3):
- DRD2 (dopamine receptor D2)
- CYP2D6 (cytochrome P450 family 2 subfamily D member 6 (gene/pseudogene)): AC50 3162.28 nM; AC50 7943.28 nM; Potency 3162.3 nM; Potency 7943.3 nM
- KCNH2 (potassium voltage-gated channel subfamily H member 2): Potency 3162.3 nM
